GO term: postsynaptic membrane
Species: Rattus norvegicus
Database: Gene Ontology annotations
Description: A specialized area of membrane facing the presynaptic membrane on the tip of the nerve ending and separated from it by a minute cleft (the synaptic cleft). Neurotransmitters cross the synaptic cleft and transmit the signal to the postsynaptic membrane.
Identifier: GO:0045211
Synonyms: post-synaptic membrane
Parent terms: is a synaptic membrane; part of postsynapse
Child terms with annotated genes: postsynaptic endocytic zone membrane (3); extrinsic component of postsynaptic membrane (25); postsynaptic specialization membrane (211)
Aspect: cellular component
Evidence codes: EXP inferred from experiment; IBA biological aspect of ancestor; IDA direct assay; IEA electronic annotation; IEP expression pattern; IMP mutant phenotype; ISO sequence orthology; ISS sequence or structural similarity; NAS non-traceable author statement; TAS traceable author statement

Genes annotated directly (192):
- Itgb1: is active in, IDA (part of glutamatergic synapse; part of hippocampal formation) PMID:22973009
- Chrna6 (cholinergic receptor nicotinic alpha 6 subunit): is active in, IDA (part of striatum) PMID:24607281; IEP (part of striatum) PMID:24607281; IBA; ISO | located in, IEA
- Kcnma1: is active in, IBA | located in, ISO
- Gabra5: is active in, IDA (part of neocortex) PMID:16998906; IDA (part of hippocampal formation) PMID:16998906 | located in, ISS; IEA; ISO
- Gphn: is active in, IBA; ISO | located in, EXP PMID:16511563; ISS; IEA; ISO
- Grik3: located in, TAS PMID:10023812; IEA
- Lrrtm1: is active in, IDA (part of glutamatergic synapse; part of hippocampal formation) PMID:19285470; IMP (part of glutamatergic synapse; part of hippocampal formation) PMID:19285470; IDA (part of glutamatergic synapse; part of hippocampal formation) PMID:29983322 | located in, IEA
- Grid2: located in, IDA PMID:8987804; ISS; IEA; ISO
- Dlg4: colocalizes with, IDA (part of cerebral cortex) PMID:20847060 | located in, IDA PMID:11483650; IDA PMID:26679993; ISO
- Cadm2: is active in, IDA (part of glutamatergic synapse; part of hippocampal formation) PMID:18003830; IDA (part of GABA-ergic synapse; part of hippocampal formation) PMID:18003830; IDA (part of forebrain) PMID:18003830; IEP (part of glutamatergic synapse; part of hippocampal formation) PMID:18003830; 5 more
- Chrna7: is active in, IDA (part of striatum) PMID:24607281; IEP (part of striatum) PMID:24607281; IBA; ISO | located in, EXP PMID:17510177; IEA
- Flrt2: is active in, IDA (part of glutamatergic synapse; part of hippocampal formation) PMID:29983322; ISO
- Prrt1: is active in, IDA (part of glutamatergic synapse; part of hippocampal formation) PMID:26660156; IEP (part of glutamatergic synapse; part of hippocampal formation) PMID:26660156; IBA
- Adra2a: is active in, EXP (part of glutamatergic synapse; part of hippocampal formation) PMID:9596526; IDA (part of glutamatergic synapse; part of hippocampal formation) PMID:9596526
- Itgb3: located in, EXP PMID:18549786; IEA; ISO
- Slc6a9: is active in, IDA (part of hippocampal mossy fiber to CA3 synapse) PMID:15749988; IDA (part of parallel fiber to Purkinje cell synapse) PMID:15749988; IDA (part of neocortex) PMID:15749988
- Igsf9b: located in, EXP PMID:23751499; IEA
- Htr3b: located in, IEA; ISS
- Nptn: located in, TAS PMID:11431460
- Napa: located in, IDA PMID:11718992
- Kcnc2: is active in, IBA | located in, ISS; IEA; ISO
- Kcnd2: is active in, IDA (part of glutamatergic synapse; part of hippocampal formation) PMID:17582333; IBA; ISO | located in, EXP PMID:15736227; IDA PMID:9070739; IEA; ISO
- Kcnb1: is active in, IBA | located in, IDA PMID:14608003; EXP PMID:9522360; IEA
- Adora2a: is active in, IDA (part of medulla oblongata) PMID:16952160 | located in, IDA PMID:16481441; IDA (part of nucleus of solitary tract) PMID:16952160
- Prr7: located in, EXP PMID:15629447; IEA
- Grin3a: located in, IDA (part of neuron) PMID:11588171; IDA PMID:15194871; IEA; ISO
- Lhfpl4: is active in, IBA | located in, EXP PMID:28978485; EXP PMID:29742426; ISS; IEA; 1 more
- Ache: located in, IDA PMID:3655326
- Ptprz1: located in, IDA PMID:15982644
- Erbb2 (erb-b2 receptor tyrosine kinase 2): is active in, ISO | located in, IDA PMID:7589796
- Grin2a: located in, NAS PMID:15317856; IDA (part of neuron) PMID:23159309; IDA PMID:26679993; IDA (part of neuron) PMID:9509416; 2 more
- Cacna1d: is active in, IDA (part of hippocampal formation) PMID:19665524
- Gria1: is active in, IDA (part of cerebral cortex) PMID:16903873; IEP (part of cerebral cortex) PMID:16903873 | located in, NAS PMID:17506699; ISS; IEA; ISO
- Adra2c: is active in, IDA (part of pons) PMID:9552127
- Kcnj2: is active in, IDA (part of glutamatergic synapse; part of cerebral hemisphere) PMID:18076085
- Itga3: is active in, IDA (part of glutamatergic synapse; part of cerebellum) PMID:27518800
- Lsamp: is active in, IDA (part of amygdala) PMID:1688937
- Kcna3 (potassium voltage-gated channel subfamily A member 3): is active in, IDA (part of calyx of Held) PMID:14614103; IDA (part of glutamatergic synapse; part of brainstem) PMID:14614103
- Dnm2: located in, ISS; ISO
- Clcn3: is active in, IDA (part of glutamatergic synapse; part of hippocampal formation) PMID:17046694; IEP (part of glutamatergic synapse; part of hippocampal formation) PMID:17046694
- Cnr2: is active in, IDA (part of hippocampal formation) PMID:18991892
- Gria3: is active in, IDA (part of cerebral cortex) PMID:16903873; IEP (part of cerebral cortex) PMID:16903873 | located in, IDA PMID:25524891; IEA; ISO
- Clstn3: located in, IDA PMID:12498782; ISS; IEA; ISO
- Slc8a2: is active in, IDA (part of cerebral cortex) PMID:16914199; IDA (part of hippocampal formation) PMID:16914199; IBA
- Grm5: is active in, IDA (part of glutamatergic synapse; part of hippocampal formation) PMID:8758956 | located in, TAS PMID:10936169
- Dlg1: located in, TAS PMID:12933808
- Kcna4: is active in, IDA (part of glutamatergic synapse; part of cerebral cortex) PMID:14615029; IDA (part of glutamatergic synapse; part of hippocampal formation) PMID:14615029 | located in, IDA (part of neocortex; part of pyramidal neuron; part of hippocampal field; part of pyramidal neuron) PMID:14615029
- Akap1: located in, IDA PMID:11716788
- Dlgap2: located in, NAS PMID:12552131
- Dlgap1: located in, IDA PMID:9024696
- Cnksr2: located in, IDA PMID:10207009
- Adora1: is active in, IDA (part of medulla oblongata) PMID:16952160 | located in, IDA PMID:16481441; IDA (part of nucleus of solitary tract) PMID:16952160
- Slc6a3 (solute carrier family 6 member 3): is active in, IDA (part of dopaminergic synapse; part of midbrain) PMID:8551328
- Cacng5: is active in, IDA (part of glutamatergic synapse; part of olfactory bulb) PMID:18817736; IEP (part of glutamatergic synapse; part of olfactory bulb) PMID:18817736; IMP (part of glutamatergic synapse; part of olfactory bulb) PMID:18817736
- Glra2: located in, IEA; ISS
- Syt1: is active in, IDA (part of hippocampal formation) PMID:28686803
- Grm1: is active in, IDA (part of cerebellum) PMID:8104433; IDA (part of hippocampal formation) PMID:8104433 | located in, ISS; IEA; ISO
- Adgrl2: is active in, ISS; ISO | located in, ISS; IEA
- Cdh9: is active in, ISO | located in, IDA (part of Ammon's horn) PMID:21867881
- Chrm2: is active in, IDA (part of glutamatergic synapse; part of striatum) PMID:8182478 | located in, ISS; IEA
- Gabbr2 (gamma-aminobutyric acid type B receptor subunit 2): is active in, IDA (part of glutamatergic synapse; part of hippocampal formation) PMID:14657159; IDA (part of GABA-ergic synapse; part of hippocampal formation) PMID:14657159 | located in, EXP PMID:9872317; IEA; ISO
- Nrgn (neurogranin): is active in, IDA (part of glutamatergic synapse; part of hippocampal formation) PMID:19713936
- Grin1 (glutamate ionotropic receptor NMDA type subunit 1): located in, NAS PMID:15317856; IDA (part of neuron) PMID:23159309; EXP PMID:26041915; IEA; 1 more
- Gabrb2: is active in, ISO | located in, EXP PMID:18281286; EXP PMID:9464994; IEA
- Clstn1: located in, EXP PMID:11161476; IEA; ISO
- Epha7: located in, IDA PMID:9922461
- Shank2: colocalizes with, ISS | located in, ISO
- Gabrb1: is active in, IBA | located in, ISS; IEA
- Oprk1: is active in, IDA (part of striatum) PMID:11746715
- Tenm2: located in, IDA PMID:21724987; IEA
- Stx4: is active in, IDA (part of glutamatergic synapse; part of hippocampal formation) PMID:20434989
- Trpc1: is active in, IDA (part of cerebellum) PMID:14614461
- Chrne (cholinergic receptor nicotinic epsilon subunit): is active in, ISO | located in, IEA; ISO
- F2r: located in, IDA PMID:12815704
- Met: located in, IDA PMID:16861928
- Grik2: is active in, ISO | located in, EXP PMID:17486098; IEA; ISO
- Strn (striatin): located in, IDA PMID:8769426
- Igsf21 (immunoglobin superfamily, member 21): located in, EXP PMID:28864826; IEA; ISO
- Lzts1: located in, IDA PMID:12415013
- Slc6a11 (solute carrier family 6 member 11): is active in, IDA (part of cerebral cortex) PMID:24368619
- Cacna1c: is active in, IDA (part of glutamatergic synapse; part of hippocampal formation) PMID:18067152
- Adgrb1: is active in, IDA (part of glutamatergic synapse; part of hippocampal formation) PMID:23595754; IEP (part of glutamatergic synapse; part of hippocampal formation) PMID:23595754; IMP (part of glutamatergic synapse; part of hippocampal formation) PMID:23595754
- Drd1: is active in, IDA (part of glutamatergic synapse; part of amygdala) PMID:18340460; IDA PMID:33571432; ISO | located in, IEA
- Chrna1: is active in, IBA | located in, IEA; ISS
- Ntrk3: is active in, IDA (part of glutamatergic synapse; part of hippocampal formation) PMID:21262467; IMP (part of glutamatergic synapse; part of hippocampal formation) PMID:21262467
- Rapsn: is active in, IEA; ISO | located in, IEA
- Lrfn3: located in, EXP PMID:18227064; IEA
- Htr3a: is active in, IDA (part of glutamatergic synapse; part of hippocampal formation) PMID:11876772 | located in, IEA; ISS
- Adra1a: is active in, IDA (part of dopaminergic synapse; part of striatum) PMID:22588352; IDA (part of glutamatergic synapse; part of striatum) PMID:22588352; IDA (part of GABA-ergic synapse; part of striatum) PMID:22588352
- Cnih3: located in, IDA PMID:19265014; IEA
- Kcnj4: is active in, ISO | located in, ISS; IEA
- Drd4: is active in, IDA (part of basal ganglion) PMID:14519509
- Comt: located in, IDA PMID:7617303
- Gpr179: is active in, ISO | located in, IEA
- P2rx1: is active in, IDA (part of hippocampal formation) PMID:26801076; IEP (part of hippocampal formation) PMID:26801076 | located in, IEA; ISO
- Ntrk2: is active in, IDA (part of glutamatergic synapse; part of neocortex) PMID:10679783 | located in, ISO
- Slitrk1: is active in, IDA (part of glutamatergic synapse; part of hippocampal formation) PMID:29983322
- Nsg1: is active in, IBA | located in, IEA; ISO
- Itgb4: is active in, IDA (part of glutamatergic synapse; part of cerebellum) PMID:27518800
- Slc1a6: is active in, IDA (part of parallel fiber to Purkinje cell synapse) PMID:9570792
- Chrm1 (cholinergic receptor, muscarinic 1): is active in, IEA; ISO | located in, IEA
- Picalm: located in, IDA PMID:15558718; IDA PMID:17640037
- Lpar1: is active in, IDA (part of GABA-ergic synapse; part of medulla oblongata) PMID:25996636
- Cacna2d1: is active in, IDA (part of glutamatergic synapse; part of spinal cord) PMID:19339603
- Htr7: is active in, IDA (part of spinal cord) PMID:16082681
- Sdc2: is active in, IDA (part of glutamatergic synapse; part of brain) PMID:9660869
- Cspg5: is active in, IBA; ISO
- Cadm1: is active in, ISO | located in, EXP PMID:27756895; IEA
- Plxnb1: is active in, IDA (part of glutamatergic synapse; part of hippocampal formation) PMID:17950529
- Epn1: located in, IDA PMID:16320245
- Kctd16: is active in, IDA (part of hippocampal formation) PMID:20400944 | located in, IEA; ISO
- Slc6a8: is active in, IDA (part of glutamatergic synapse; part of hippocampal formation) PMID:20731764
- Gabra6: located in, IDA PMID:8613776; EXP PMID:9464994; IEA
- Pcdh8: is active in, IDA (part of glutamatergic synapse; part of hippocampal formation) PMID:17988630 | located in, IEA
- Trpv1: is active in, IDA PMID:15857679; ISO | located in, IDA PMID:15857679; IEA
- Erbb3: is active in, ISO | located in, IDA PMID:7589796; IEA
- Kcnc3: is active in, IDA (part of glutamatergic synapse; part of cerebellum) PMID:20857303; IBA
- Gabrb3: is active in, IDA (part of hippocampal formation) PMID:21073549; IBA; ISO | located in, EXP PMID:9464994; IEA
- Kcnc1: is active in, IDA (part of calyx of Held) PMID:14614103; IBA
- Gabre: is active in, IDA (part of GABA-ergic synapse; part of pons) PMID:19625540 | located in, IEA
- Grid1: is active in, IEA; ISO | located in, IDA PMID:8987804; ISS; IEA
- Arrb2: located in, IDA PMID:1517224; IDA PMID:157224
- Slc8a1: is active in, IDA (part of cerebral cortex) PMID:16914199; IDA (part of hippocampal formation) PMID:16914199; IBA
- Oprm1: is active in, IDA (part of striatum) PMID:11312309
- Atp2b2 (ATPase plasma membrane Ca2+ transporting 2): is active in, IDA (part of parallel fiber to Purkinje cell synapse) PMID:17183553; IDA (part of glutamatergic synapse; part of cerebellum) PMID:17183553
- Slc6a4: is active in, IDA (part of striatum) PMID:10460242
- P2ry1: located in, IDA (part of cerebral cortex) PMID:20847060
- Kctd12: is active in, IDA (part of hippocampal formation) PMID:20400944; IBA; ISO | located in, IEA; ISO
- Gria2: is active in, IDA (part of cerebral cortex) PMID:16903873; IEP (part of cerebral cortex) PMID:16903873 | located in, NAS PMID:17506699; ISS; IEA; ISO
- Grm7: located in, IDA PMID:8764662
- Rph3a (rabphilin 3A): is active in, IBA | located in, IDA PMID:26679993; IEA
- Grik1: located in, TAS PMID:10023812; IEA
- Nrp2 (neuropilin 2): is active in, IBA; ISO
- Usp48: located in, IDA PMID:14535949
- Tamalin: located in, EXP PMID:11850456; IEA
- Sema4d: is active in, IDA (part of hippocampal formation) PMID:24036351; IEP (part of hippocampal formation) PMID:24036351
- Adam10: located in, IDA (part of hippocampal neuron) PMID:17301176
- Pdlim4 (PDZ and LIM domain 4): located in, IDA PMID:15456832
- Htr2a: is active in, IDA (part of neocortex) PMID:12535944
- Gabbr1: is active in, IDA (part of glutamatergic synapse; part of hippocampal formation) PMID:14657159; IDA (part of GABA-ergic synapse; part of hippocampal formation) PMID:14657159 | located in, EXP PMID:10924501; IEA; ISO
- Ank3 (ankyrin 3): located in, IDA PMID:11796721; IDA PMID:9664041; IEA
- Hip1: is active in, IDA (part of glutamatergic synapse; part of hippocampal formation) PMID:16320245
- Lrrc15: is active in, IDA (part of cerebellum) PMID:8104433; IDA (part of hippocampal formation) PMID:8104433 | located in, ISO
- Slc8a3: is active in, IDA (part of cerebral cortex) PMID:16914199; IDA (part of hippocampal formation) PMID:16914199
- Grip1 (glutamate receptor interacting protein 1): located in, EXP PMID:10436050; IDA PMID:15226318; IDA PMID:16539648; IEA
- Canx: is active in, IDA (part of glutamatergic synapse; part of forebrain) PMID:23851254; IEP (part of glutamatergic synapse; part of forebrain) PMID:23851254
- Kcna1: is active in, IDA (part of calyx of Held) PMID:14614103; IDA (part of glutamatergic synapse; part of brainstem) PMID:14614103
- Slc6a1: is active in, IDA (part of cerebral cortex) PMID:24368619
- Marcks: is active in, EXP (part of cerebral cortex) PMID:2332803; EXP (part of hypothalamus) PMID:2332803; IDA (part of cerebral cortex) PMID:2332803; IDA (part of hypothalamus) PMID:2332803
- Adgrl3: is active in, ISO | located in, ISS; IEA
- Snap91: is active in, IDA (part of Schaffer collateral - CA1 synapse) PMID:15558718; IDA (part of parallel fiber to Purkinje cell synapse) PMID:15558718 | located in, IDA PMID:15558718; IDA PMID:17640037
- Musk: is active in, ISO | located in, IEA; ISO
- Grin2b: located in, NAS PMID:15317856; IDA (part of neuron) PMID:23159309; EXP PMID:7513428; IDA (part of neuron) PMID:9509416; 2 more
- Apbb1: located in, IDA PMID:16330549
- Grin3b: located in, IDA (part of neuron) PMID:23159309; ISS; IEA; ISO
- Grin2c: located in, NAS PMID:15317856; IDA (part of neuron) PMID:23159309; ISS; IEA; 1 more
- Ptch1: is active in, IDA PMID:21618238
- Cnih2: located in, IDA PMID:19265014; IEA
- Grip2: located in, IDA PMID:9768844
- Clstn2 (calsyntenin 2): located in, IDA PMID:12498782; ISS; IEA; ISO
- Nlgn3: located in, IDA PMID:15797875
- Slitrk2: is active in, IDA (part of brain) PMID:23345436; IEP (part of brain) PMID:23345436
- Dagla: is active in, IBA; IEA; ISO
- Grm3 (glutamate metabotropic receptor 3): is active in, ISO | located in, IEA; ISO
- Kcnc4: is active in, IDA (part of calyx of Held) PMID:14614103; IDA (part of glutamatergic synapse; part of brainstem) PMID:14614103; IDA (part of spinal cord) PMID:15207333; IDA (part of brainstem) PMID:15207333; 1 more
- Gpr158: is active in, ISS; ISO | located in, ISS; IEA; ISO
- Arrb1 (arrestin, beta 1): located in, IDA PMID:1517224
- Gabra1: located in, EXP PMID:9464994; IEA
- Sema4f: located in, IDA PMID:11483650
- Ncam1: is active in, IDA (part of glutamatergic synapse; part of caudate-putamen) PMID:2592994
- Glrb: located in, TAS PMID:14976213; IEA; ISO
- Shank1: located in, IDA PMID:10958799; IEA; ISO
- Nlgn2: located in, IDA PMID:15540461; IDA PMID:15797875; EXP PMID:29742426; IEA; 1 more
- Oprd1: located in, IDA PMID:9183814
- Grik5 (glutamate ionotropic receptor kainate type subunit 5): is active in, IDA (part of cerebral cortex) PMID:16903873; IEP (part of cerebral cortex) PMID:16903873 | located in, EXP PMID:12954862; IEA; ISO
- Cacng8: located in, IDA PMID:24418105
- Erbb4: located in, IDA (part of hippocampal neuron) PMID:15219672; IEA
- Grm8: located in, TAS PMID:16084932
- Gabrg2: is active in, ISO | located in, EXP PMID:2561970; EXP PMID:9464994; IEA; ISO
- Ank1: located in, IDA PMID:9664041
- Gabrd: is active in, IDA (part of GABA-ergic synapse; part of hippocampal formation) PMID:16467523; IDA (part of glutamatergic synapse; part of hippocampal formation) PMID:22213233; IEA; ISO
- Itga5: is active in, IDA (part of glutamatergic synapse; part of cerebellum) PMID:27518800
- Kcna2: is active in, IDA (part of calyx of Held) PMID:14614103; IDA (part of glutamatergic synapse; part of brainstem) PMID:14614103
- Dbn1: is active in, IDA (part of hippocampal formation) PMID:15700273; IBA; ISO | located in, IDA PMID:19539702
- Grin2d: located in, NAS PMID:15317856; IDA (part of neuron) PMID:23159309; ISS; IEA
- Drd2: is active in, IDA (part of glutamatergic synapse; part of amygdala) PMID:18340460; IDA PMID:33571432; IEA; ISO | located in, IEA
- Adrb2: is active in, IDA (part of Schaffer collateral - CA1 synapse) PMID:11441182; IDA (part of hippocampal formation) PMID:11441182
- Grik4: is active in, ISO | located in, ISS; IEA; ISO
- Fbxo45: located in, EXP PMID:19996097; IEA
- Gabrr3: is active in, IEA | located in, IEA
- Tacr1: is active in, IDA (part of spinal cord) PMID:7508118
- Pten (phosphatase and tensin homolog): located in, IDA PMID:20628354

Genes annotated directly: located in, ISS; IEA; ISO (7):
Tmub1, Srgap2, Cbln1, Atad1, Trappc4, Arc, Gabra2

Genes annotated directly: located in, IEA; ISO (10):
Nectin3, Lrrtm4, Chrng, Ank2, Lrrc4, Magee1, Dgkb, Syap1, Dnaja3, Glra1

Genes annotated directly: is active in, IEA; ISO (9):
Cntn1, Dok7, Epha4, Ephb2, Flrt3, Grm2, Hcn1, Nrp1, Pcdh17

Genes annotated directly: located in, IEA (21):
- Chrm3 (cholinergic receptor, muscarinic 3)
- Chrm4 (cholinergic receptor, muscarinic 4)
- Chrm5 (cholinergic receptor, muscarinic 5)
- Chrna10 (cholinergic receptor nicotinic alpha 10 subunit)
- Chrna9 (cholinergic receptor nicotinic alpha 9 subunit)
- Chrnb1 (cholinergic receptor nicotinic beta 1 subunit)
- Chrnb2 (cholinergic receptor nicotinic beta 2 subunit)
- Chrnb4 (cholinergic receptor nicotinic beta 4 subunit)
- Chrnd (cholinergic receptor nicotinic delta subunit)
- Dag1 (dystroglycan 1)
- Faim2 (Fas apoptotic inhibitory molecule 2)
- Gabra4 (gamma-aminobutyric acid type A receptor subunit alpha 4)
- Gabrg1 (gamma-aminobutyric acid type A receptor subunit gamma 1)
- Gabrg3 (gamma-aminobutyric acid type A receptor subunit gamma 3)
- Gabrq (gamma-aminobutyric acid type A receptor subunit theta)
- Glra3 (glycine receptor, alpha 3)
- Glra4 (glycine receptor alpha 4)
- Grid2ip (Grid2 interacting protein)
- Lrfn2 (leucine rich repeat and fibronectin type III domain containing 2)
- Lrrtm2 (leucine rich repeat transmembrane neuronal 2)
- Lrrtm3 (leucine rich repeat transmembrane neuronal 3)

Genes annotated directly: located in, ISO (9):
- Dlg2 (discs large MAGUK scaffold protein 2)
- Snta1 (syntrophin, alpha 1)
- Scrib (scribble planar cell polarity protein)
- Syne1 (spectrin repeat containing nuclear envelope protein 1)
- Fmr1 (fragile X messenger ribonucleoprotein 1)
- Cadps2 (calcium dependent secretion activator 2)
- Iqsec3 (IQ motif and Sec7 domain ArfGEF 3)
- Zc4h2 (zinc finger C4H2-type containing)
- Col13a1 (collagen type XIII alpha 1 chain)

Genes annotated directly: is active in, ISO (21):
Gnb5, Kcnn2, Cacna1h, Ctnnb1, Susd4, Cacna1a, Sez6l, Rac1, Fxyd6, Slc6a6, Gnao1, Nrcam, Cacna1e, Cntn2, Napepld, Pcdh10, Slitrk3, Rgs7, Clmp, Abhd6, Slc1a7

Genes annotated directly: is active in, IBA | located in, IEA (7):
Chrnb3 Kctd12b Chrna3 Chrna2 Chrna5 Kctd8 Chrna4

Genes annotated directly: colocalizes with, IBA (4):
Shank3, Lrrc1, Erbin, Lrrc7

Genes annotated directly: is active in, IBA (8):
Caly Kcnd1 Kcnd3 Muc3a Nsg2 Shisa6 Shisa7 Shisa9

Genes annotated directly: located in, ISS; IEA (8):
- Gabrr1 (gamma-aminobutyric acid type A receptor subunit rho 1)
- Utrn (utrophin)
- Dmd (dystrophin)
- Gabra3 (gamma-aminobutyric acid type A receptor subunit alpha 3)
- Akap5 (A-kinase anchoring protein 5)
- Asic1 (acid sensing ion channel subunit 1)
- Gria4 (glutamate ionotropic receptor AMPA type subunit 4)
- Gabrr2 (gamma-aminobutyric acid type A receptor subunit rho 2)

Complexes and other annotated entities (6):
- GluA1-GluA2 AMPA receptor complex: located in, NAS PMID:17506699
- NMDA receptor complex, GluN1-GluN2A: located in, NAS PMID:15317856
- NMDA receptor complex, GluN1-GluN2A-GluN2B: located in, NAS PMID:15317856
- NMDA receptor complex, GluN1-GluN2B: located in, NAS PMID:15317856
- NMDA receptor complex, GluN1-GluN2C: located in, NAS PMID:15317856
- NMDA receptor complex, GluN1-GluN2D: located in, NAS PMID:15317856

Further genes annotated to more specific terms (120):
Sorcs3, Igsf9, Stx1a, P2rx4, Abhd17c, Slc12a5, Mdga1, Rnf10, Scn8a, Ptpro, Nptx2, C1qa, Igsf11, Kcnh1, Abhd17b, Kcnk2, Ptprf, Magi2, Cacng2, Lingo2, Sigmar1, Afdn, Ptprt, Sema4b, Sorcs1,
Hspa8, Vdac1, Lrp8, Il1rapl1, Crhr1, Itga8, Tmem108, Drd3, Lrfn5, Sorcs2, Htr5a, Tiam1, Vwc2, Nbea, Lin7c, Pde10a, Neo1, Adam22, Rtn4, Tmem240, Rgs9, Asic2, Lrfn4, Anp32e, Rgs7bp,
Prrt2, Lrfn1, Mdga2, Lin7a, C1qb, Slc16a7, Pacsin1, P2rx2, Ptprs, Efnb3, Drd5, Ctnna2, Iqsec1, Lrrc4c, Vangl2, Dgki, Plppr4, Adgrb3, Syndig1, Hspb1, Cacng7, Fgf22, Gsg1l, Haus8l2, Cacng3,
Nrg1, Dnm3, Dlg3, Lin7b, Kcnab2, Lrp1, Cyth2, Neto1, Cacng4, Neto2, Efnb2, Ntm, Ppp1r9b, Notch2, Abhd17a, Crkl, P2rx6, Celsr3, Sema4c, Farp1, Slitrk5, Iqsec2, Slc30a1, Rab5a, Elfn1,
Mpp2, Actn2, Notch1, Kcnt1, C1qc, Nlgn1, Fbxo2, Olfm2, Robo2, Mkln1, Dcc, Adcy1, Olfm1, Akap9, Rab5al1, Lrrc4b, Ryk, Cdh10, Elfn2, Csmd2
